Organism: Rattus norvegicus
Source: Gene Ontology annotations
Aspect: biological process
Evidence codes: ISO sequence orthology

Genes annotated directly: acts upstream of or within, ISO (5):
- Eya1 (EYA transcriptional coactivator and phosphatase 1)
- Six1 (SIX homeobox 1)
- Tbx5 (T-box transcription factor 5)
- Tbx1 (T-box transcription factor 1)
- Gng5 (G protein subunit gamma 5)

GO term: positive regulation of secondary heart field cardioblast proliferation
Any process that activates or increases the frequency, rate or extent of cardioblast proliferation in the second heart field. A cardioblast is a cardiac precursor cell. It is a cell that has been committed to a cardiac fate, but will undergo more cell division rather than terminally differentiating. The secondary heart field is the region of the heart that will form the majority of the mesodermal component of the right ventricle, the arterial pole (outflow tract) and the venous pole (inflow tract).
Identifier: GO:0072513
Synonyms: negative regulation of second heart field cardioblast proliferation
Parent terms: is a regulation of secondary heart field cardioblast proliferation; is a positive regulation of cell population proliferation
